# cytoplasmic translation (GO:0002181)

Organism: Caenorhabditis elegans
Source: WormEnrichr library GO Biological Process GeneRIF
Set type: genes linked to the term through PubMed papers that mention both

Genes (70):
- ajm-1 (Apical junction molecule;Apical junction molecule ajm-1)
- atad-3 (ATPase family AAA domain-containing protein 3)
- atfs-1 (Stress activated transcription factor atfs-1)
- atg-9 (Autophagy-related protein 9)
- che-10 (Rootletin)
- clk-1 (NADPH-dependent 3-demethoxyubiquinone 3-hydroxylase, mitochondrial)
- cmk-1 (Calcium/calmodulin-dependent protein kinase type 1)
- cpb-3 (Cytoplasmic polyadenylation element-binding protein 3)
- daf-12 (Nuclear hormone receptor HR3;Nuclear hormone receptor family member daf-12)
- daf-16 (Forkhead box protein O)
- daf-2 (Insulin-like receptor subunit beta;Protein kinase domain-containing protein;receptor protein-tyrosine kinase)
- dbl-1 (Protein dbl-1)
- dep-1 (Receptor-type tyrosine-protein phosphatase dep-1)
- dlk-1 (Mitogen-activated protein kinase kinase kinase dlk-1)
- elt-1 (GATA-type domain-containing protein;Transcription factor elt-1)
- fahd-1 (Oxaloacetate tautomerase fahd-1, mitochondrial)
- fib-1 (rRNA 2'-O-methyltransferase fibrillarin)
- fmo-2 (Flavin-containing monooxygenase)
- fust-1 (RNA-binding protein FUS)
- gars-1 (Glycine--tRNA ligase)
- glb-5 (Globin domain-containing protein)
- glh-1 (ATP-dependent RNA helicase glh-1)
- glr-1 (Glutamate receptor 1)
- grdn-1 (Girdin homolog)
- grl-21 (Ground-like domain-containing protein)
- hda-1 (Histone deacetylase 1)
- hlh-30 (Helix-loop-helix protein 30)
- hpo-19 (NADH-cytochrome b5 reductase)
- hsf-1 (Heat shock transcription factor hsf-1)
- hsp-90 (Heat shock protein 90)
- ife-1 (Eukaryotic translation initiation factor 4E-1;eIF-4F 25 kDa subunit)
- ire-1 (Serine/threonine-protein kinase;non-specific serine/threonine protein kinase)
- irg-7 (Protein irg-7)
- ist-1 (IRS-type PTB domain-containing protein)
- jmjd-1.2 (JmjC domain-containing protein;Lysine-specific demethylase 7 homolog)
- jmjd-3.1 (JmjC domain-containing protein;Lysine-specific demethylase jmjd-3.1)
- let-7 (ncRNA)
- lgl-1 (Lethal giant larvae homologue 2 domain-containing protein)
- lin-41 (Protein lin-41)
- ncl-1 (B box-type domain-containing protein;B-box type zinc finger protein ncl-1;RING-type E3 ubiquitin transferase)
- nduf-7 (putative NADH dehydrogenase)
- neg-1 (Negative Effect on Gut development)
- nhr-25 (Nuclear hormone receptor family member nhr-25)
- nhr-49 (NR LBD domain-containing protein;Nuclear hormone receptor family member nhr-49)
- nhr-8 (Nuclear hormone receptor family member nhr-8)
- oma-1 (CCCH-type zinc finger protein oma-1)
- oma-2 (CCCH-type zinc finger protein oma-2)
- pab-1 (Polyadenylate-binding protein)
- pab-2 (Polyadenylate-binding protein)
- pat-3 (Integrin beta pat-3)
- pdl-1 (Phosphodiesterase delta-like protein)
- pgl-1 (Guanyl-specific ribonuclease pgl-1)
- pha-4 (Defective pharyngeal development protein 4)
- pign-1 (GPI ethanolamine phosphate transferase 1)
- pmk-3 (Mitogen-activated protein kinase pmk-3;mitogen-activated protein kinase)
- pop-1 (Protein pop-1)
- pos-1 (RNA-binding protein pos-1)
- ptr-24 (SSD domain-containing protein)
- rab-10 (Ras-related protein Rab-10)
- rab-11.1 (Ras-related protein rab-11.1)
- rei-1 (Guanine nucleotide exchange factor rei-1)
- sek-3 (mitogen-activated protein kinase kinase)
- skn-1 (BZIP domain-containing protein;Protein skinhead-1)
- sys-1 (Beta-catenin homolog sys-1)
- tald-1 (Transaldolase)
- unc-119 (Protein unc-119)
- unc-54 (Myosin-4)
- unc-55 (Nuclear hormone receptor unc-55)
- unc-62 (Homeobox protein unc-62)
- xbp-1 (X-box-binding protein 1)
